Gene list: PMC4196925-pone.0109760.s005.xlsx-Supp Table 1 Genes In Immune mo-FOS Mod FOS
Species: Homo sapiens
Database: Enrichr library Rummagene transcription factors
Study: PMC4196925
Set type: gene sets mined from supplementary tables of open-access papers
Resource: https://rummagene.com/

Genes (79):
PPP1R15B, RSPH3, PRPF18, COQ10B, HCAR3, NHS, PURB, PPP1R15A, JUNB, DDIT3, CWC25, SLC12A4, DDX3X, RNF39, H2AC20, RBKS, RELT, ICAM1, DUSP1, CXCL1, SAT1, MAP1LC3B, OSM, FOXO3, ZMIZ1,
CHMP1B, TNFRSF10A, KDM7A, TNFRSF10C, TNFRSF10B, DNAJB9, PTGS2, GPX3, NAV3, HNRNPK, PPTC7, CXCL2, TNFRSF10D, MCL1, GLUL, TP53INP2, RNF222, PNRC1, ZFP36, H2BC18, OGFRL1, HCAR2, FBRS, CDKL5, FAM131A,
RGS2, H2AC21, TACC1, STK17B, FTH1, MAP1LC3B2, BTG2, TREM1, FOS, SPOPL, IER2, TRIB1, RHOB, MED13L, ABCC6, TET3, G0S2, MYO5A, UBC, TMPPE, CXCL3, GLA, GPX8, H2AC19, EIF4A3,
DAZAP2, H2AC18, MID1IP1, CSRNP1
